Organism: Homo sapiens
Source: Enrichr library Enrichr Libraries Most Popular Genes
Set type: genes that appear most often in gene set libraries or data types
Resource: http://amp.pharm.mssm.edu/Enrichr

Genes (137):
- GATAD2A (GATA zinc finger domain containing 2A)
- CACYBP (calcyclin binding protein)
- VDAC2 (voltage dependent anion channel 2)
- PQBP1 (polyglutamine binding protein 1)
- SLC1A4 (solute carrier family 1 member 4)
- SERP1 (stress associated endoplasmic reticulum protein 1)
- PPP4R1 (protein phosphatase 4 regulatory subunit 1)
- RPL4 (ribosomal protein L4)
- UBE3A (ubiquitin protein ligase E3A)
- ADAR (adenosine deaminase RNA specific)
- EIF3A (eukaryotic translation initiation factor 3 subunit A)
- ANXA7 (annexin A7)
- TXNDC9 (thioredoxin domain containing 9)
- PEA15 (proliferation and apoptosis adaptor protein 15)
- PITPNA (phosphatidylinositol transfer protein alpha)
- GNL3 (G protein nucleolar 3)
- ASNS (asparagine synthetase (glutamine-hydrolyzing))
- AP2B1 (adaptor related protein complex 2 subunit beta 1)
- RAB22A (RAB22A, member RAS oncogene family)
- YWHAE (tyrosine 3-monooxygenase/tryptophan 5-monooxygenase activation protein epsilon)
- PBK (PDZ binding kinase)
- SYNCRIP (synaptotagmin binding cytoplasmic RNA interacting protein)
- PGAM1 (phosphoglycerate mutase 1)
- PSMD1 (proteasome 26S subunit, non-ATPase 1)
- GALNT1 (polypeptide N-acetylgalactosaminyltransferase 1)
- EIF5B (eukaryotic translation initiation factor 5B)
- SEC11A (SEC11 homolog A, signal peptidase complex subunit)
- TCEA1 (transcription elongation factor A1)
- RPL3 (ribosomal protein L3)
- GOLGA5 (golgin A5)
- GRN (granulin precursor)
- ABCC10 (ATP binding cassette subfamily C member 10)
- RPS20 (ribosomal protein S20)
- PSMC1 (proteasome 26S subunit, ATPase 1)
- RPS27L (ribosomal protein S27 like)
- SRP14 (signal recognition particle 14)
- TRAPPC3 (trafficking protein particle complex subunit 3)
- PWP1 (PWP1 homolog, endonuclein)
- KPNB1 (karyopherin subunit beta 1)
- LCMT1 (leucine carboxyl methyltransferase 1)
- RPL12 (ribosomal protein L12)
- RPL17 (ribosomal protein L17)
- IFI16 (interferon gamma inducible protein 16)
- PSME3 (proteasome activator subunit 3)
- KDELR2 (KDEL endoplasmic reticulum protein retention receptor 2)
- RPL13A (ribosomal protein L13a)
- YWHAZ (tyrosine 3-monooxygenase/tryptophan 5-monooxygenase activation protein zeta)
- RPL9 (ribosomal protein L9)
- ECPAS (Ecm29 proteasome adaptor and scaffold)
- CAP1 (cyclase associated actin cytoskeleton regulatory protein 1)
- NCOR1 (nuclear receptor corepressor 1)
- BZW1 (basic leucine zipper and W2 domains 1)
- PSMF1 (proteasome inhibitor subunit 1)
- EIF3D (eukaryotic translation initiation factor 3 subunit D)
- UBE2N (ubiquitin conjugating enzyme E2 N)
- STAU1 (staufen double-stranded RNA binding protein 1)
- PSMC2 (proteasome 26S subunit, ATPase 2)
- HTRA1 (HtrA serine peptidase 1)
- YWHAB (tyrosine 3-monooxygenase/tryptophan 5-monooxygenase activation protein beta)
- RPS2 (ribosomal protein S2)
- TUBA1C (tubulin alpha 1c)
- GRB2 (growth factor receptor bound protein 2)
- ITSN2 (intersectin 2)
- UBE2L3 (ubiquitin conjugating enzyme E2 L3)
- RTRAF (RNA transcription, translation and transport factor)
- SNX3 (sorting nexin 3)
- HINT1 (histidine triad nucleotide binding protein 1)
- USP4 (ubiquitin specific peptidase 4)
- LARP1 (La ribonucleoprotein 1, translational regulator)
- RPS7 (ribosomal protein S7)
- RRAGC (Ras related GTP binding C)
- WAC (WW domain containing adaptor with coiled-coil)
- VCP (valosin containing protein)
- WIPF2 (WAS/WASL interacting protein family member 2)
- ATXN10 (ataxin 10)
- SNRPA1 (small nuclear ribonucleoprotein polypeptide A')
- CSNK1A1 (casein kinase 1 alpha 1)
- KDM5B (lysine demethylase 5B)
- DNAJA1 (DnaJ heat shock protein family (Hsp40) member A1)
- SET (SET nuclear proto-oncogene)
- ST13 (ST13 Hsp70 interacting protein)
- SKP1 (S-phase kinase associated protein 1)
- EIF6 (eukaryotic translation initiation factor 6)
- SAE1 (SUMO1 activating enzyme subunit 1)
- USP14 (ubiquitin specific peptidase 14)
- RPS13 (ribosomal protein S13)
- MTDH (metadherin)
- MACROH2A1 (macroH2A.1 histone)
- TMEM248 (transmembrane protein 248)
- RPL28 (ribosomal protein L28)
- ARPC2 (actin related protein 2/3 complex subunit 2)
- PSMD14 (proteasome 26S subunit, non-ATPase 14)
- RPS9 (ribosomal protein S9)
- PTGES3 (prostaglandin E synthase 3)
- PSMA6 (proteasome 20S subunit alpha 6)
- SDCBP (syndecan binding protein)
- PHB2 (prohibitin 2)
- STRAP (serine/threonine kinase receptor associated protein)
- RPL35A (ribosomal protein L35a)
- ACTR3 (actin related protein 3)
- MRPS35 (mitochondrial ribosomal protein S35)
- NPM1 (nucleophosmin 1)
- SON (SON DNA and RNA binding protein)
- RPL6 (ribosomal protein L6)
- B2M (beta-2-microglobulin)
- FBXW2 (F-box and WD repeat domain containing 2)
- RPLP0 (ribosomal protein lateral stalk subunit P0)
- JTB (jumping translocation breakpoint)
- ZNF207 (zinc finger protein 207)
- RPL30 (ribosomal protein L30)
- CLTA (clathrin light chain A)
- GOLGA7 (golgin A7)
- SNU13 (small nuclear ribonucleoprotein 13)
- FTH1 (ferritin heavy chain 1)
- UBE2A (ubiquitin conjugating enzyme E2 A)
- PIM1 (Pim-1 proto-oncogene, serine/threonine kinase)
- TULP4 (TUB like protein 4)
- FNTA (farnesyltransferase, CAAX box, subunit alpha)
- SMARCC1 (SWI/SNF related BAF chromatin remodeling complex subunit C1)
- UBE2D3 (ubiquitin conjugating enzyme E2 D3)
- POLR1C (RNA polymerase I and III subunit C)
- ARPC3 (actin related protein 2/3 complex subunit 3)
- TEX10 (testis expressed 10)
- GARS1 (glycyl-tRNA synthetase 1)
- EPRS1 (glutamyl-prolyl-tRNA synthetase 1)
- TRIP12 (thyroid hormone receptor interactor 12)
- VIM (vimentin)
- MORF4L2 (mortality factor 4 like 2)
- GTF2E2 (general transcription factor IIE subunit 2)
- TNPO1 (transportin 1)
- CLP1 (cleavage factor polyribonucleotide kinase subunit 1)
- EEF1A1 (eukaryotic translation elongation factor 1 alpha 1)
- UBE2D2 (ubiquitin conjugating enzyme E2 D2)
- RPL7A (ribosomal protein L7a)
- CFL1 (cofilin 1)
- AKR1A1 (aldo-keto reductase family 1 member A1)
- PPIA (peptidylprolyl isomerase A)

Gene list: Disease Signatures from GEO up 2014
